Gene list: wound healing
Species: Homo sapiens
Database: Enrichr library Enrichr Users Contributed Lists 2020
Set type: gene lists contributed by users
Resource: https://maayanlab.cloud/Enrichr

Genes (102):
- FZD8 (frizzled class receptor 8)
- PHLDA2 (pleckstrin homology like domain family A member 2)
- RHBDD2 (rhomboid domain containing 2)
- AKR7A3 (aldo-keto reductase family 7 member A3)
- KEAP1 (kelch like ECH associated protein 1)
- GADD45A (growth arrest and DNA damage inducible alpha)
- FDXR (ferredoxin reductase)
- SLC4A11 (solute carrier family 4 member 11)
- GPR137 (G protein-coupled receptor 137)
- SERINC2 (serine incorporator 2)
- DRAXIN (dorsal inhibitory axon guidance protein)
- CDIPT (CDP-diacylglycerol--inositol 3-phosphatidyltransferase)
- POLR2A (RNA polymerase II subunit A)
- FN1 (fibronectin 1)
- ULK1 (unc-51 like autophagy activating kinase 1)
- MARCKSL1 (MARCKS like 1)
- EPOP (elongin BC and polycomb repressive complex 2 associated protein)
- ATG2A (autophagy related 2A)
- MAP3K14 (mitogen-activated protein kinase kinase kinase 14)
- ISYNA1 (inositol-3-phosphate synthase 1)
- KIF3C (kinesin family member 3C)
- MELTF (melanotransferrin)
- DPYSL3 (dihydropyrimidinase like 3)
- NATD1 (N-acetyltransferase domain containing 1)
- NCCRP1 (NCCRP1, F-box associated domain containing)
- TNFSF9 (TNF superfamily member 9)
- OSGIN1 (oxidative stress induced growth inhibitor 1)
- NFKB2 (nuclear factor kappa B subunit 2)
- NPTXR (neuronal pentraxin receptor)
- ZNF385A (zinc finger protein 385A)
- TRAF1 (TNF receptor associated factor 1)
- FASTKD4 (FASTK mitochondrial RNA regulator 4)
- UNC45A (unc-45 myosin chaperone A)
- PITPNM1 (phosphatidylinositol transfer protein membrane associated 1)
- TMEM222 (transmembrane protein 222)
- TM9SF1 (transmembrane 9 superfamily member 1)
- PANX2 (pannexin 2)
- ENO2 (enolase 2)
- SNAI1 (snail family transcriptional repressor 1)
- MMP15 (matrix metallopeptidase 15)
- ALDH4A1 (aldehyde dehydrogenase 4 family member A1)
- GGT3P (gamma-glutamyltransferase 3 pseudogene)
- EIF6 (eukaryotic translation initiation factor 6)
- DCXR (dicarbonyl and L-xylulose reductase)
- TP53INP2 (tumor protein p53 inducible nuclear protein 2)
- DNAJB2 (DnaJ heat shock protein family (Hsp40) member B2)
- MBOAT7 (membrane bound acylglycerophosphatidylinositol O-acyltransferase MBOAT7)
- ATP1B2 (ATPase Na+/K+ transporting subunit beta 2)
- SELENOO (selenoprotein O)
- GGTLC1 (gamma-glutamyltransferase light chain 1)
- IPO13 (importin 13)
- TRIM16 (tripartite motif containing 16)
- COL6A1 (collagen type VI alpha 1 chain)
- GGTLC3 (gamma-glutamyltransferase light chain family member 3)
- SEMA6C (semaphorin 6C)
- SLC5A2 (solute carrier family 5 member 2)
- RNF123 (ring finger protein 123)
- MICOS10-NBL1 (MICOS10-NBL1 readthrough)
- LMF2 (lipase maturation factor 2)
- CILP2 (cartilage intermediate layer protein 2)
- INPP5K (inositol polyphosphate-5-phosphatase K)
- ABHD4 (abhydrolase domain containing 4, N-acyl phospholipase B)
- FZD9 (frizzled class receptor 9)
- ZDHHC12 (zDHHC palmitoyltransferase 12)
- CHPF (chondroitin polymerizing factor)
- PGAP2 (post-GPI attachment to proteins 2)
- CDKN1A (cyclin dependent kinase inhibitor 1A)
- SLC35E4 (solute carrier family 35 member E4)
- GGT1 (gamma-glutamyltransferase 1)
- BAIAP3 (BAI1 associated protein 3)
- TUBA4A (tubulin alpha 4a)
- F2RL2 (coagulation factor II thrombin receptor like 2)
- PTGR1 (prostaglandin reductase 1)
- CKB (creatine kinase B)
- GPR150 (G protein-coupled receptor 150)
- SACK1H (scaffolding CK1 anchoring protein H)
- ZNF213 (zinc finger protein 213)
- TMEM115 (transmembrane protein 115)
- GDF15 (growth differentiation factor 15)
- AKR7A2 (aldo-keto reductase family 7 member A2)
- TRIM16L (tripartite motif containing 16 like (pseudogene))
- SIGLEC15 (sialic acid binding Ig like lectin 15)
- GGTLC2 (gamma-glutamyltransferase light chain 2)
- AKR7L (aldo-keto reductase family 7 like (gene/pseudogene))
- NCKIPSD (NCK interacting protein with SH3 domain)
- SERTAD1 (SERTA domain containing 1)
- MAP1A (microtubule associated protein 1A)
- MINDY1 (MINDY lysine 48 deubiquitinase 1)
- RASAL1 (RAS protein activator like 1)
- INTS5 (integrator complex subunit 5)
- KLHL21 (kelch like family member 21)
- LRP10 (LDL receptor related protein 10)
- IP6K1 (inositol hexakisphosphate kinase 1)
- CDR2L (cerebellar degeneration related protein 2 like)
- FOSL2 (FOS like 2, AP-1 transcription factor subunit)
- GGT2P (gamma-glutamyltransferase 2, pseudogene)
- TTYH2 (tweety family member 2)
- CDK18 (cyclin dependent kinase 18)
- ABCB6 (ATP binding cassette subfamily B member 6 (LAN blood group))
- CNNM4 (cyclin and CBS domain divalent metal cation transport mediator 4)
- NBL1 (NBL1, DAN family BMP antagonist)
- ARHGEF5 (Rho guanine nucleotide exchange factor 5)
